Organism: Homo sapiens
Source: Enrichr library lncHUB lncRNA Co-Expression
Set type: genes whose expression correlates most with the named gene across public RNA-seq samples
Resource: https://amp.pharm.mssm.edu/lnchub/

Genes (100):
ACAT1 ACSS3 AMPD3 ARL6 ATP10D ATP6AP2 ATP6V0A4 ATP6V0C ATP6V0D2 ATP6V1A ATP6V1B1 ATP6V1D ATP6V1G3 AVPR1A BSND CA12 CKMT2 CLCNKB CLDN8 CLNK CNTNAP5 CR1L DEFB1 DGLUCY DMRT2
DUSP15 ERP27 FGF9 FOXI1 FRMD7 GABARAPL1 GALNT17 GPAT3 GPRC6A HEPACAM2 HSD11B2 INSYN1 KATNAL2 KIF13B KIF21A KLHL3 KLK15 KRTAP5-8 LAMB4 LIN7A LOC107983987 LRIT3 LRRC14B MOB1B MUC20
MYO1H MYZAP NNT NR3C2 ODAD3 OGDH OGDHL OR1L8 OXCT1 PACRG PCNX4 PLA2G4F PLCG2 PLCL2 PLEKHB2 PPARGC1A PRDM4 PRKAG2 PTGER3 PVALB PXK RCAN2 RHBG RNF152 RTP2
SCIN SLC16A7 SLC39A13 SLC43A2 SLC4A1 SLC4A9 SLIT2 SMIM34 SMIM5 STAP1 SYT10 SYT17 TANGO2 TBC1D1 TBC1D14 TFCP2L1 THSD7A TIMD4 TMEM213 TMEM255A TMEM38A TMEM61 TRIM50 TSPAN5 ZDHHC23

Set: LINC02554
